Organism: Rattus norvegicus
Source: Rat Genome Database disease ontology annotations
Evidence codes: ISO sequence orthology

Genes annotated directly (1):
- Gatad1 (GATA zinc finger domain containing 1): ISO from OMIM; ISO from ClinVar PMID:17576681

Disease: dilated cardiomyopathy 2B
A dilated cardiomyopathy that has material basis in mutation in the GATAD1 gene on chromosome 7q21.
Identifier: DOID:0110441
Synonyms: CMD2B
Parent terms: is a autosomal recessive disease; is a dilated cardiomyopathy
